Macrophages, Embryos
Mus musculus, singleCellBase

Papers: Erythromyeloid progenitors give rise to a population of osteoclasts that contribute to bone homeostasis and repair | HOX13-dependent chromatin accessibility underlies the transition towards the digit development program
Tissue: Embryos

Markers, PMID 31907410 (2):
Adgre1 Aif1

Markers, PMID 31907410 (2):
Adgre1, Aif1

Markers, PMID 32427842 (3):
C1qa C1qb C1qc
